GO term: G protein-coupled receptor heterodimeric complex
Species: Drosophila melanogaster
Database: Gene Ontology annotations
Description: A protein complex that contains two G protein-coupled receptors (GPCRs) of different subtypes. Formation of a GPCR heterodimer may alter the functional property of the GPCR.
Identifier: GO:0038039
Synonyms: G-protein coupled receptor heterodimer; G-protein coupled receptor heterodimeric complex; GPCR heterodimer
Parent terms: is a G protein-coupled receptor dimeric complex
Aspect: cellular component
Evidence codes: IBA biological aspect of ancestor; IPI physical interaction

Genes annotated directly (3):
- GABA-B-R1 (metabotropic GABA-B receptor subtype 1): part of, IPI with GABA-B-R2 PMID:11168554; IBA
- GABA-B-R3 (metabotropic GABA-B receptor subtype 3): part of, IBA
- GABA-B-R2 (metabotropic GABA-B receptor subtype 2): part of, IPI with GABA-B-R1 PMID:11168554; IBA
